Organism: Homo sapiens
Source: Enrichr library Rummagene signatures
Set type: gene sets mined from supplementary tables of open-access papers
Resource: https://rummagene.com/

Labelled down (136):
ABCG1, ABHD15, ACCS, ACVR2B, ADAMTS10, ADI1, ADRB1, AEBP1, AOC2, APBA2, APBB1, ARMCX4, BCL11B, BCL9L, BDH2, BEX1, BEX2, BEX3, BGLAP, BICDL1, CD5, CD6, CD83, CDR2, CELA2A,
CELA2B, CHN2, CMSS1, CNNM3, COPRS, CPA6, CRCP, CTDP1, CXCR5, DCAF4, DCAF4L1, DCAF4L2, DEPDC7, DSN1, DUSP10, DUSP2, DUSP4, EFCAB12, ENDOG, ERMN, FCER2, FCRL6, FHL2, FOXP4, FRMPD3,
GLS2, ICOSLG, ID3, IL2, IQCC, IRS2, ISY1, ISY1-RAB43, ITM2C, JMY, KIF7, KLHDC8A, KLHL25, LMNA, LRRC10B, LY9, MAN1C1, MARCKSL1, MATN1, MEF2D, MOB2, MXI1, MZT2A, MZT2B, NAA11,
NCAM1, NME3, NMT2, NR1D2, NR4A2, NR4A3, NUAK1, NUFIP1, NUMBL, OTULINL, PCDH17, PEX11A, PLEKHA2, PLEKHG1, PMF1, PMF1-BGLAP, POLH, PTPRM, QSOX2, RBM38, RFTN1, RGCC, RGS1, RHBDL3, RHOF,
RNMT, RPS23, RRM1, RRP1B, S1PR1, SIRAL2, SLC22A17, SNPH, SNX16, SOX12, SPAG4, SPOCK2, TCOF1, THRSP, TLE1, TMEM181, TNFRSF9, TOX2, TP53I13, TRAF5, TSPYL2, TXNL4A, UAP1, USP36, UTP25,
UTP4, XPO5, ZBTB21, ZC2HC1C, ZIK1, ZNF395, ZNF469, ZNF551, ZNRF3, ZXDA, ZXDB

Set: PMC5676990-41598 2017 15145 MOESM5 ESM.xlsx-6 DPI down-Unnamed 0
Study: PMC5676990
